FMN1 (Saccharomyces cerevisiae): relations recorded in curated interaction databases

FMN1 interacts with CCR4 (BioGRID) [PMID 29158339].